Disease: autosomal dominant nonsyndromic deafness 25
Species: Drosophila melanogaster
Database: Alliance of Genome Resources disease annotations
Description: An autosomal dominant nonsyndromic deafness that is characterized by postlingual onset in the second-sixth decade of life with high frequency progressive hearing loss and has material basis in mutation in the SLC17A8 gene on chromosome 12q23.
Identifier: DOID:0110555
Synonyms: autosomal dominant deafness 25; AUTOSOMAL DOMINANT NONSYNDROMIC HEARING LOSS 25; DFNA25; SLC17A8-RELATED CONDITION
Parent terms: is a autosomal dominant nonsyndromic deafness
Evidence codes: IEA electronic annotation

Associated genes (3):
- iav (inactive): implicated via orthology, IEA based on Trpv4 (Mmu)
- nan (nanchung): implicated via orthology, IEA based on Trpv4 (Mmu)
- VGlut (Vesicular glutamate transporter): implicated via orthology, IEA based on SLC17A8 (Hsa), Slc17a8 (Mmu)
